# Cone cell, Retinal organoid

Organism: Homo sapiens
Source: CellMarker 2.0
Tissue: Retinal organoid
Condition: normal

Marker genes (2):
- PDE6H (phosphodiesterase 6H): experiment (PMID 33513359)
- ARR3 (arrestin 3): experiment (PMID 33513359)

Cell Ontology: CL:0000573
Papers: Gene Therapy of Dominant CRX-Leber Congenital Amaurosis using Patient Stem Cell-Derived Retinal Organoids. Stem cell reports 2021 (PMID 33513359)
